# cellular response to leucine starvation (GO:1990253)

Organism: Mus musculus
Source: miEAA, GO Annotations indirect mature

microRNAs (40):
mmu-let-7b-5p, mmu-miR-1195, mmu-miR-124-3p, mmu-miR-129-5p, mmu-miR-15a-5p, mmu-miR-17-5p, mmu-miR-188-5p, mmu-miR-1928, mmu-miR-19b-3p, mmu-miR-1b-5p, mmu-miR-221-3p, mmu-miR-222-3p, mmu-miR-26a-5p, mmu-miR-290a-5p, mmu-miR-292a-5p, mmu-miR-301b-3p, mmu-miR-3087-3p, mmu-miR-3089-5p, mmu-miR-3098-3p, mmu-miR-344d-3p, mmu-miR-344e-3p, mmu-miR-3471, mmu-miR-370-3p, mmu-miR-376c-3p, mmu-miR-377-3p,
mmu-miR-3964, mmu-miR-410-3p, mmu-miR-425-5p, mmu-miR-451a, mmu-miR-466f-3p, mmu-miR-466m-3p, mmu-miR-466o-3p, mmu-miR-484, mmu-miR-590-3p, mmu-miR-665-3p, mmu-miR-666-3p, mmu-miR-683, mmu-miR-758-3p, mmu-miR-804, mmu-miR-99b-5p
